Organism: Homo sapiens
Source: MSigDB 2026.2.Hs, WikiPathways

Members (20):
- AKT1 (AKT serine/threonine kinase 1)
- BAD (BCL2 associated agonist of cell death)
- FYN (FYN proto-oncogene, Src family tyrosine kinase)
- GSK3B (glycogen synthase kinase 3 beta)
- IL2RG (interleukin 2 receptor subunit gamma)
- IL7 (interleukin 7)
- IL7R (interleukin 7 receptor)
- JAK1 (Janus kinase 1)
- JAK3 (Janus kinase 3)
- MAP2K1 (mitogen-activated protein kinase kinase 1)
- MAP2K2 (mitogen-activated protein kinase kinase 2)
- MAPK1 (mitogen-activated protein kinase 1)
- MAPK3 (mitogen-activated protein kinase 3)
- PIK3R1 (phosphoinositide-3-kinase regulatory subunit 1)
- PIK3R2 (phosphoinositide-3-kinase regulatory subunit 2)
- PTK2B (protein tyrosine kinase 2 beta)
- STAT1 (signal transducer and activator of transcription 1)
- STAT3 (signal transducer and activator of transcription 3)
- STAT5A (signal transducer and activator of transcription 5A)
- STAT5B (signal transducer and activator of transcription 5B)

Gene list: WP_IL7_SIGNALING
IL7 signaling
Exact source: WP205
